Organism: Canis lupus familiaris
Source: Gene Ontology annotations
Aspect: molecular function
Evidence codes: IBA biological aspect of ancestor; IEA electronic annotation

Genes annotated directly (2):
- GRM7: enables, IBA; IEA
- GRM8: enables, IBA

GO term: group III metabotropic glutamate receptor activity
A G protein-coupled receptor that is activated by L-AP-4 and inhibits adenylate cyclase activity.
Identifier: GO:0001642
Parent terms: is a adenylate cyclase inhibiting G protein-coupled glutamate receptor activity
